Organism: Homo sapiens
Source: MSigDB 2026.2.Hs, BioCarta pathways

Members (22):
CSNK2A1, ELK1, FOS, GRB2, HRAS, IL2, IL2RA, IL2RB, IL2RG, JAK1, JAK3, JUN, LCK, MAP2K1, MAPK3, MAPK8, RAF1, SHC1, SOS1, STAT5A, STAT5B, SYK

Gene set: BIOCARTA_IL2_PATHWAY
IL 2 signaling pathway. Interleukin 2 (IL-2) is a potent cytokine that can lead to cellular activation and proliferation. IL-2 Receptors are found on activated B-Cells, LPS treated Monocytes, and many T cells. The receptor is formed from three chains alpha (CD25), beta (CD122), and gamma (CD132). Primary signaling is through the JAK/Stat pathway and MAPKs.
